CRTC1
Homo sapiens, Harmonizome dataset Pathway Commons Protein-Protein Interactions

CREB regulated transcription coactivator 1.  (NCBI Entrez Gene Database, 23373)

Link: http://www.ncbi.nlm.nih.gov/gene/23373
Set type: interacting protein
Association: protein-protein associations from low-throughput or high-throughput protein-protein interaction data
Measurement: association by data aggregation

Genes (82):
KSR1, TSC1, BAD, RABEP1, PARD3, RASSF8, LMO7, ARAF, USP8, TIAM1, TSC2, YWHAE, FOXO3, TP53BP2, AFDN, KLC4, BAIAP2, YWHAG, ABLIM1, KLC2, YWHAZ, MEIS1, MAP3K2, LSR, IRS2,
BRAF, NADK, PAK4, RAB11FIP1, KLC3, KIF1B, HDAC4, CEP250, MARK2, PFKFB2, YWHAB, OSBPL3, UBC, ZFP36L2, PKP2, YWHAH, AKT1S1, LIMA1, CDK18, RAF1, SRGAP2, CLASP2, HSPA8, SHROOM2, RAB11FIP2,
KLC1, SLC25A6, KIF23, EIF4E2, C1QBP, REEP1, DCAF7, YWHAQ, MAP3K1, TBC1D1, CLASP1, LARP1, BCAR1, CGN, KIF5B, HDAC7, VAMP8, PRKCI, PPP3R1, NRF1, CSNK1A1, MAST3, TBC1D4, CREB1, MAST2,
MARK3, DENND4A, KIF1C, FAM53C, TRIP11, PDZD11, PTPN14
